GO term: regulation of fatty acid metabolic process
Species: Mus musculus
Database: Gene Ontology annotations
Description: Any process that modulates the frequency, rate or extent of the chemical reactions and pathways involving fatty acids.
Identifier: GO:0019217
Synonyms: regulation of fatty acid metabolism
Parent terms: is a regulation of ketone metabolic process; is a regulation of lipid metabolic process; is a regulation of small molecule metabolic process
Regulates: regulates fatty acid metabolic process
Child terms with annotated genes: regulation of fatty acid biosynthetic process (60); negative regulation of fatty acid metabolic process (43); positive regulation of fatty acid metabolic process (54); regulation of fatty acid oxidation (45); regulation of acyl-CoA biosynthetic process (11)
Aspect: biological process
Evidence codes: IDA direct assay; IEA electronic annotation; IMP mutant phenotype; ISO sequence orthology; TAS traceable author statement

Genes annotated directly (14):
- Acsl4 (acyl-CoA synthetase long-chain family member 4): acts upstream of or within, TAS PMID:10669417
- Ankrd26 (ankyrin repeat domain 26): acts upstream of or within, IMP (regulates fatty acid metabolic process) PMID:18162531
- Cav1 (caveolin 1, caveolae protein): acts upstream of or within, IMP PMID:11884617
- Eif2ak3 (eukaryotic translation initiation factor 2 alpha kinase 3): acts upstream of or within, IMP (regulates fatty acid metabolic process) PMID:18852460
- Erfe (erythroferrone): acts upstream of or within, IDA PMID:22351773
- Gk (glycerol kinase): acts upstream of or within, IMP PMID:9302256
- Nfe2l1 (nuclear factor, erythroid derived 2,-like 1): acts upstream of or within, IMP PMID:25092871
- Nr1h3 (nuclear receptor subfamily 1, group H, member 3): involved in, ISO
- Pank2 (pantothenate kinase 2): acts upstream of, ISO | involved in, ISO
- Ppara (peroxisome proliferator activated receptor alpha): involved in, IEA; ISO
- Prkag2 (protein kinase, AMP-activated, gamma 2 non-catalytic subunit): involved in, ISO
- Scap (SREBF chaperone): acts upstream of or within, IDA PMID:11358865
- Srebf1 (sterol regulatory element binding transcription factor 1): acts upstream of or within, IMP (regulates fatty acid metabolic process) PMID:19564420
- Trex1 (three prime repair exonuclease 1): acts upstream of or within, IMP PMID:28069950

Further genes annotated to more specific terms (110):
Abcb11, Abcd1, Abcd2, Acacb, Acadl, Acadvl, Acsl5, Adipoq, Agt, Akt1, Akt2, Angptl4, Anxa1, Apoa4, Apoa5, Apoc1, Apoc2, Apoc3, Appl2, Avp, Avpr1a, Bckdk, Brca1, C1qtnf2, Cd74,
Ceacam1, Ceacam2, Cnr1, Cop1, Cpt1a, Cyp7a1, Dcaf5, Dgat1, Dgat2, Edn1, Edn2, Eif6, Elovl5, Erlin1, Erlin2, Etfbkmt, Fabp1, Fabp3, Fabp5, Fmo1, Fmo2, Fmo4, Gdf15, Ghsr, Gip,
Gpihbp1, Hnf4a, Il1b, Ins1, Ins2, Insig1, Insig2, Irs1, Irs2, Kat2b, Kif12, Klhl25, Lonp2, Lpgat1, Mapk9, Mfsd2a, Mid1ip1, Mir199a-2, Mir214, Mlxipl, Mlycd, Mtln, Mtor, Ncor1, Nme1,
Nme2, Nr1h2, Nucb2, Obp2a, Pdk1, Pdk2, Pdk3, Pdk4, Pdp1, Pdpr, Pgk1, Pibf1, Pla2g3, Pla2g4a, Plaa, Plin3, Plin5, Ppard, Pparg, Ppargc1a, Ptgs2, Rgn, Sirt1, Sirt2, Sirt4,
Slc22a13, Slc45a3, Snca, Sox9, Tpk1, Trib3, Twist1, Tysnd1, Ubr4, Wdtc1
